Organism: Mus musculus
Source: miEAA, GO Annotations indirect mature

microRNAs (31):
mmu-miR-125b-5p mmu-miR-1187 mmu-miR-181a-5p mmu-miR-450b-5p mmu-miR-27b-3p mmu-miR-9-5p mmu-miR-126a-3p mmu-miR-1198-5p mmu-miR-18a-5p mmu-miR-126a-5p mmu-miR-27a-3p mmu-miR-128-3p mmu-miR-511-3p mmu-miR-185-5p mmu-miR-466e-5p mmu-miR-882 mmu-miR-199a-3p mmu-miR-181d-5p mmu-miR-466a-5p mmu-miR-466l-5p mmu-miR-3473a mmu-miR-1943-5p mmu-miR-466k mmu-miR-210-3p mmu-miR-34b-5p
mmu-miR-466i-5p mmu-miR-30c-5p mmu-miR-452-5p mmu-miR-466d-5p mmu-miR-324-3p mmu-miR-466p-5p

microRNA set: core-binding factor complex (GO:0016513)
